BTBD1
Homo sapiens, miEAA, NPInter mature

microRNAs (71):
hsa-miR-1179, hsa-miR-1204, hsa-miR-1237-3p, hsa-miR-1248, hsa-miR-1283, hsa-miR-130a-3p, hsa-miR-135b-3p, hsa-miR-137-3p, hsa-miR-141-3p, hsa-miR-155-3p, hsa-miR-15a-3p, hsa-miR-16-2-3p, hsa-miR-183-3p, hsa-miR-187-3p, hsa-miR-195-3p, hsa-miR-200a-3p, hsa-miR-200b-3p, hsa-miR-200c-3p, hsa-miR-2113, hsa-miR-214-3p, hsa-miR-2278, hsa-miR-23a-3p, hsa-miR-23b-3p, hsa-miR-28-3p, hsa-miR-300,
hsa-miR-3121-3p, hsa-miR-3157-5p, hsa-miR-3163, hsa-miR-3187-3p, hsa-miR-323a-3p, hsa-miR-340-3p, hsa-miR-362-3p, hsa-miR-371a-3p, hsa-miR-373-3p, hsa-miR-381-3p, hsa-miR-410-3p, hsa-miR-425-3p, hsa-miR-4291, hsa-miR-4307, hsa-miR-452-3p, hsa-miR-466, hsa-miR-493-3p, hsa-miR-495-3p, hsa-miR-500b-5p, hsa-miR-501-3p, hsa-miR-514a-3p, hsa-miR-514b-3p, hsa-miR-520d-3p, hsa-miR-524-3p, hsa-miR-548a-3p,
hsa-miR-548e-3p, hsa-miR-548f-3p, hsa-miR-548g-3p, hsa-miR-548m, hsa-miR-548s, hsa-miR-550a-3p, hsa-miR-588, hsa-miR-590-3p, hsa-miR-591, hsa-miR-600, hsa-miR-606, hsa-miR-616-3p, hsa-miR-625-3p, hsa-miR-644a, hsa-miR-656-3p, hsa-miR-663b, hsa-miR-664a-3p, hsa-miR-761, hsa-miR-767-3p, hsa-miR-888-3p, hsa-miR-942-5p
